Transcription factor: ZBED4 (zinc finger BED-type containing 4)
Species: Homo sapiens
Database: ChEA3, ARCHS4 co-expression library
Content: the 300 genes whose expression follows the factor's most closely across public RNA-seq samples

Co-expressed genes (300):
ILF3, LMNB1, HCFC1, CHD4, RCC2, HNRNPL, PRRC2A, TCF3, INCENP, SFPQ, NSD2, LMNB2, SSRP1, PRPF8, EEF2, SREBF2, U2AF2, HNRNPU, TRIM28, HNRNPUL1, LARP1, SMARCC1, TRRAP, GCN1, TCF20,
NCAPD2, CAD, KPNB1, YBX1, DAZAP1, PRRC2B, PRKDC, HNRNPA0, NUP210, GATAD2A, KIFC1, BLTP2, EIF4G1, POLE, ANP32A, MAZ, RBM15B, MTA2, HUWE1, UBTF, SNRNP200, CNOT1, KHDRBS1, HNRNPAB, ACIN1,
SERBP1, FUS, SF3A1, TMPO, PPP6R1, KDM5C, DHX9, TUBB, NUP205, FBXL19, CBX2, NOP9, PRPF19, NONO, CAPRIN1, HIRA, SF1, SLC7A1, KMT2D, HDGF, SMARCA4, SRSF1, RAVER1, NACC1, CPSF7,
IPO7, HNRNPA1, SRRM2, POM121, RPL4, HNRNPA3, MTA1, ZNF598, CDC25A, RBM12, ARID1A, RRP1B, EIF3A, HASPIN, NUP153, TOPBP1, IPO5, VARS1, GTF3C1, FAM168B, CHAF1A, HNRNPD, NUFIP2, EEF1A1, ELOCP4,
KDM1A, KRTAP5-14P, NMTRS-TGA3-1, IGHD1-1, IGHD1-14, IGHD1-20, IGHD1-26, IGHD1-7, IGHD1OR15-1A, IGHD1OR15-1B, IGHD2-21, IGHD4-11, IGHD4-17, IGHD4-23, IGHD4-4, IGHD4OR15-4A, IGHD4OR15-4B, IGHD5-12, IGHD5-18, IGHD5-24, IGHD5-5, IGHD5OR15-5A, IGHD5OR15-5B, IGHD6-13, IGHD6-19,
IGHD6-25, IGHD6-6, IGHD7-27, IGHVIII-22-2, TRBD1, TRDD1, TRDD2, TRDD3, TRIM60P10Y, IGHD3OR15-3A, IGHD3OR15-3B, ELOCP13, TSPY21P, NSD1, YWHAEP2, RPL7A, CCAR2, TTLL12, MTND3P3, SMARCD1, SMC1A, HNRNPK, TSPY16P, PDCD11, E2F1,
SMG5, CKAP5, PES1, IGHD2OR15-2A, IGHD2OR15-2B, ELOCP9, SEC16A, BAG6, XPO1, ACLY, POLD1, WDR82, ANAPC1, CDY8P, SF3B3, EIF4B, POLR1A, TICRR, GANAB, USP7, DDX11, CHERP, GTF2I, INTS1, PRR12,
MTND3P20, MYBBP1A, MDC1, EIF3B, SMCR8, SP1, UHRF1, IGF2BP1, PARP1, ABCC1, EEF1G, SRCAP, SETD1A, SUPT6H, CARM1, PBX2, CPSF1, SRRT, LRPPRC, H1-10, PLCG1, UBR4, TAF15, UPF1, DDX21,
GTF3C4, UBA1, PABPC1, SYNCRIP, PFAS, CHD8, PANK3, RCC1, ZNF609, AMER1, ALYREF, IGKV2D-36, LSM14B, NT5DC2, NUP188, ATF4, REPIN1, ARHGAP11A, ZC3H7B, DHX37, GNB1, FOXM1, LRRC59, ELOCP10, ELOCP34,
STRN4, ATXN7L3, TRAF7, TET3, ZNF664, DDB1, ATXN2L, NOP14, KDM3B, ABL1, MCM4, SBF1, CRIPTOP1, SPEN, TACC3, KHSRP, NOLC1, DDX42, ASXL1, NCAPD3, MTOR, SCRIB, DCAF15, MCM5, ATAD3A,
NCAPG2, CSNK1G2, FSCN1, RCOR2, TSSK5P, RAD23B, BRK1P2, UBAP2L, JPT2, EIF3C, EP300, MACROH2A1, CLUH, TNPO1, CDK12, UGGT1, QSOX2, RNF40, DCAF7, KMT2B, FAM120A, TIMELESS, HNRNPM, PDS5A, BAZ1B,
TFDP1, PAICS, UBQLN1, PABPC4, SZRD1, GOLGA2P7, PSMD3, SEPTIN9, HNRNPA2B1, E2F3, CDCA5, HYOU1, PRKCSH, BRD1, PHRF1, BCOR, SENP3, RPSA, PLAGL2, IGHVII-67-1, DOT1L, DHFR, ANKRD52, RECQL4, USP9YP24
